Organism: Homo sapiens
Source: miEAA, MNDR precursor

microRNAs (12):
- hsa-mir-509-1
- hsa-mir-203a
- hsa-mir-663a
- hsa-mir-664a
- hsa-mir-1972-1
- hsa-mir-451a
- hsa-mir-124-2
- hsa-mir-486-1
- hsa-mir-151a
- hsa-mir-124-3
- hsa-mir-1184-1
- hsa-mir-371a

microRNA set: Tourette Syndrome
